Gene list: cornified envelope
Species: Homo sapiens
Database: Harmonizome dataset GO Cellular Component Annotations 2015
Description: A type of plasma membrane that has been modified through addition of distinct intracellular and extracellular components, including ceramide, found in cornifying epithelial cells (corneocytes). (Gene Ontology, GO_0001533)
Link: http://amigo.geneontology.org/amigo/term/GO:0001533
Set type: cellular component

Genes (23):
ANXA1, CDSN, CNFN, CST6, CSTA, DSP, EVPL, HRNR, IVL, KAZN, LCE1D, LORICRIN, RPTN, SCEL, SPRR1A, SPRR1B, SPRR2A, SPRR2B, SPRR2D, SPRR2E, SPRR2F, SPRR2G, TGM1
